interleukin-1, type II, blocking receptor activity
Homo sapiens, Gene Ontology annotations

Combining with interleukin-1 to initiate a change in cell activity by inhibiting the activity of type I interleukin receptors.

Identifier: GO:0004910
Synonyms: IL-1 type II, blocking binding; IL-1 type II, blocking receptor; interleukin-1 blocking receptor activity; interleukin-1 type II receptor activity
Parent terms: is a interleukin-1 receptor activity
Aspect: molecular function
Evidence codes: IEA electronic annotation; NAS non-traceable author statement

Genes annotated directly (2):
- IL1R2 (interleukin 1 receptor type 2): enables, IEA
- IL1RAPL2 (interleukin 1 receptor accessory protein like 2): enables, IEA

Complexes and other annotated entities (2):
- Interleukin-1 alpha decoy receptor-ligand type 2 complex: enables, NAS PMID:23847621
- Interleukin-1 beta ligand-decoy receptor type 2 complex: enables, NAS PMID:23847621
